Organism: Schizosaccharomyces pombe
Source: PomBase single-locus phenotype annotations

Genes whose perturbation gives this phenotype (8):
- rsm1 (zinc finger C3HC-type containing RNA export factor Rsm1): rsm1delta (deletion, microscopy) PMID:15357289
- kap113 (karyopherin/importin beta family nuclear import signal receptor Kap113): kap113delta (deletion, microscopy) PMID:15116432
- mep33 (translation machinery associated protein Mep33): mep33delta (deletion, microscopy) PMID:15116432
- nup97 (nuclear pore complex component nup97): nup97+ (wild_type, Knockdown, microscopy) PMID:17846589
- rae1 (nucleoporin Rae1): rae1-167 (unknown, Not assayed or wild type, Immunolocalization experiment data) PMID:18023413
- dss1 (proteasome regulatory particle lid subunit Dss1): dss1delta (deletion, Immunolocalization experiment data) PMID:18023413
- nup211 (nucleoporin nup211): nup211+ (wild_type, Knockdown, microscopy) PMID:19557351; nup211+ (wild_type, Overexpression, microscopy) PMID:19557351
- gle1 (nucleoporin Gle1): gle1+ (wild_type, Knockdown, microscopy) PMID:18758733; gle1+ (wild_type, Overexpression, microscopy) PMID:18758733

Phenotype: increased total nuclear polyadenylated mRNA level during vegetative growth
A cell phenotype observed in the vegetative growth phase of the life cycle in which the total amount of polyadenylated messenger RNA (mRNA) measured in the nucleus is higher than normal.
Identifier: FYPO:0003752
Synonyms: increased level of bulk nuclear polyadenylated mRNA during vegetative growth; increased level of total nuclear polyadenylated mRNA during vegetative growth; increased nuclear bulk poly(A)+ mRNA level during vegetative growth; increased total nuclear polyadenylated messenger RNA level during vegetative growth; increased total nuclear polyadenylated mRNA transcript level during vegetative growth
Parent terms: is a increased nuclear polyadenylated mRNA level during vegetative growth
